Organism: Bos taurus
Source: Gene Ontology annotations
Aspect: cellular component
Evidence codes: IBA biological aspect of ancestor; IEA electronic annotation

Genes annotated directly (1):
- SPPL3 (signal peptide peptidase like 3): is active in, IBA

Genes annotated directly: located in, IEA (9):
SPPL2B, P13753, A0A3Q1MSA6, HM13, LOC512672, P13752, IFI47, E1BI37, BoLA

GO term: lumenal side of endoplasmic reticulum membrane
The leaflet of the endoplasmic reticulum membrane that faces the lumen, including any protein embedded in, attached to, or peripherally associated with it.
Identifier: GO:0098553
Parent terms: is a lumenal side of membrane; part of endoplasmic reticulum membrane
